activating MHC class Ib receptor activity
Homo sapiens, Gene Ontology annotations

Combining with a MHC class Ib protein complex to mediate signaling that activates a lymphocyte.

Identifier: GO:0062081
Parent terms: is a MHC class Ib receptor activity
Aspect: molecular function
Evidence codes: IBA biological aspect of ancestor; IDA direct assay

Genes annotated directly (3):
- KLRC2 (killer cell lectin like receptor C2): enables, IDA PMID:37264229; IDA PMID:9754572; IBA
- KLRC3 (killer cell lectin like receptor C3): enables, IBA
- KLRC4 (killer cell lectin like receptor C4): enables, IBA
